Polycythemia vera
Homo sapiens, Enrichr library Rare Diseases GeneRIF Gene Lists

Set type: genes associated with a disease
Resource: https://www.ncbi.nlm.nih.gov/gene/about-generif

Genes (173):
ABCB1, ABCC1, ABCG2, ABL1, ACE, ACSL6, ALOX5, ASXL1, BAD, BCAM, BCL2L1, BCL2L11, BCR, BRAF, CALB2, CALR, CBL, CCL2, CD177, CD34, CDC25A, CEBPA, CENPU, CHEK2, CHI3L1,
CRP, CSF2, CSNK2A1, CTNNB1, CXCL12, CXCL8, CXCR4, CYP1A1, DIDO1, DKK3, DNMT3A, EIF2S1, EPO, EPOR, ERCC2, ESR2, ETV6, EZH2, F2, F3, F5, FGF2, FIP1L1, FLT3, FOXP1,
GAB1, GBP2, GDF15, GP1BA, GSTM1, GSTT1, GYPA, HAMP, HDAC11, HDAC9, HFE, HGF, HLA-G, HMGA2, HPSE, HRAS, HSPA4, ID1, IDH1, IDH2, IFI27, IFNA1, IFNB1, IFNG, IFNL3,
IGF1R, IGFBP1, IL11, IL23A, IL2RA, IL4, IL6, IQGAP1, ITGAM, ITGB2, ITGB3, JAK1, JAK2, JAK3, JUNB, KIT, L3MBTL1, LARP4, LCN2, LDHA, LDHB, LDHC, LGALS1, LGALS3, LOX,
LOXL1, LOXL2, LUZP6, MAPK9, MCL1, MDM2, MEFV, MIR125A, MIR143, MIR146B, MIR150, MIR28, MIR433, MIR451A, MKNK1, MKNK2, MMP9, MPL, MPO, MTHFR, MTOR, MTPN, MYC, NAMPT, NEU1,
NFE2, NFE2L2, NFIX, NGFR, NOG, NR3C1, OSM, P2RY12, PDGFB, PDGFRA, PEPD, PIK3CG, PIM1, PLVAP, PRG2, PRM2, PROC, PROS1, PTPN11, PTPN6, PTPN9, PTX3, RAC2, RUNX1, SELP,
SH2B3, SOCS1, SOCS2, SOCS3, SPI1, SPRY1, SPRY2, SPRY4, SRC, SSBP2, ST6GAL1, STAT3, STAT5A, TERT, TET2, TGFB1, THPO, TNF, TNFRSF11B, TYK2, VEGFA, WT1, ZFPM1
